Sin3b (transcriptional regulator, SIN3B (yeast))
Mus musculus, TFLink, small-scale evidence

Targets (1):
- Bmi1 (Bmi1 proto-oncogene, polycomb ring finger): inferred by curator [TRRUST]; PMID 25263442, 29087512
